Organism: Homo sapiens
Source: Harmonizome dataset DGIdb Drug Targets 2026
Set type: drug
Association: protein-drug associations by data aggregation and curation
Measurement: association by data aggregation

Genes (14):
KCNJ12, RMP24, KCNK2, KCNE2, KCNE1, KCNH1, CALCA, KCNH2, CYP2C9, CYP2C19, CYP1A2, CYP2D6, CYP3A4, AR

Gene set: DOFETILIDE
Link: https://dgidb.org/results?searchType=drug&searchTerms=DOFETILIDE
